Organism: Homo sapiens
Source: miEAA, GO Annotations indirect mature

microRNAs (2):
- hsa-miR-155-5p
- hsa-miR-335-5p

microRNA set: regulation of phosphatase activity (GO:0010921)
